retinitis pigmentosa 50
Rattus norvegicus, Alliance of Genome Resources disease annotations

A retinitis pigmentosa that has material basis in mutation in the BEST1 gene on chromosome 11q13.

Identifier: DOID:0110396
Synonyms: RP50
Parent terms: is a autosomal recessive disease; is a retinitis pigmentosa
Evidence codes: IEA electronic annotation

Associated genes (1):
- Best1 (bestrophin 1): implicated via orthology, IEA based on BEST1 (Hsa)
